# PMC7801920 F2

Organism: Homo sapiens
Source: Enrichr library PFOCR Pathways 2023
Set type: genes read from a pathway figure of a published paper
Resource: https://pfocr.wikipathways.org/

Genes (11):
- BMI1 (BMI1 proto-oncogene, polycomb ring finger)
- DNMT3A (DNA methyltransferase 3 alpha)
- FOXA2 (forkhead box A2)
- MACC1 (MET transcriptional regulator MACC1)
- PBX3 (PBX homeobox 3)
- PTEN (phosphatase and tensin homolog)
- RBBP4 (RB binding protein 4, chromatin remodeling factor)
- SPAG9 (sperm associated antigen 9)
- VASH2 (vasohibin 2)
- ZEB1 (zinc finger E-box binding homeobox 1)
- ZEB2 (zinc finger E-box binding homeobox 2)

Study: PMC7801920
